# MP_INCREASED_CELL_ADHESION

Organism: Mus musculus
Source: MSigDB 2026.2.Mm, Mammalian Phenotype Ontology

increase in the ability of a cell to adhere to another cell or to a non-cellular component of the environment

Members (21):
Glg1, Adam17, Adipoq, Zyx, Nos1, Wfdc1, Coro7, Edil3, Arhgap25, Sele, Myo1f, Tmem182, Coro2b, Mxra7, Cln3, Adora2b, Cd24a, Itgal, Nos3, Brca1, Vcl

Exact source: MP:0014695
